# E-box binding

Organism: Drosophila melanogaster
Source: Gene Ontology annotations
Aspect: molecular function
Evidence codes: IBA biological aspect of ancestor; IDA direct assay; IEA electronic annotation

Binding to an E-box, a DNA motif with the consensus sequence CANNTG that is found in the promoters of a wide array of genes expressed in neurons, muscle and other tissues.

Genes annotated directly (5):
- CG33557 (uncharacterized protein): enables, IDA PMID:39312662
- hry (hairy): enables, IDA PMID:7958929
- Usf (Usf): enables, IDA PMID:22425977; IEA
- tx (taxi): contributes to, IDA PMID:8196652
- tap (target of Poxn): enables, IDA PMID:39312662; IBA

Genes annotated directly: enables, IBA (6):
amos, ato, Oli, cato, net, dimm

Identifier: GO:0070888
Synonyms: E-box promoter binding
Parent terms: is a RNA polymerase II cis-regulatory region sequence-specific DNA binding
